DCAF4
Homo sapiens, miEAA, miRTarBase mature

microRNAs (18):
- hsa-miR-4262
- hsa-miR-1299
- hsa-miR-181d-5p
- hsa-miR-181b-5p
- hsa-miR-18b-5p
- hsa-miR-4735-3p
- hsa-miR-181a-5p
- hsa-miR-4782-5p
- hsa-miR-24-3p
- hsa-miR-3202
- hsa-miR-4533
- hsa-miR-516b-5p
- hsa-miR-636
- hsa-miR-18a-5p
- hsa-miR-875-3p
- hsa-miR-6128
- hsa-miR-181c-5p
- hsa-miR-5706
